# atrial hypertrophic cardiomyopathy 30

Organism: Rattus norvegicus
Source: Rat Genome Database disease ontology annotations
Evidence codes: ISO sequence orthology

A familial hypertrophic cardiomyopathy characterized by atrial arrhythmias, including flutter and fibrillation, atrial structural abnormalities with hypertrophic cardiomyopathy and fibrosis, and hypertension and that has material basis in homozygous mutation in the CORIN gene on chromosome 4p12.

Genes annotated directly (1):
- Corin (corin, serine peptidase): ISO from ClinVar; ISO from OMIM

Identifier: DOID:0061403
Synonyms: CMH30; FAMILIAL HYPERTROPHIC CARDIOMYOPATHY 30, ATRIAL
Parent terms: is a autosomal recessive disease; is a familial hypertrophic cardiomyopathy
